# chondroitin 6-sulfotransferase activity

Organism: Mus musculus
Source: Gene Ontology annotations
Aspect: molecular function
Evidence codes: EXP inferred from experiment; IBA biological aspect of ancestor; IDA direct assay; IEA electronic annotation; ISO sequence orthology

Catalysis of the reaction: 3'-phosphoadenosine 5'-phosphosulfate + chondroitin = adenosine 3',5'-bisphosphate + chondroitin 6'-sulfate.

Genes annotated directly (2):
- Chst3 (carbohydrate sulfotransferase 3): enables, EXP PMID:11696535; IDA PMID:9597547; IDA (part of chondroitin sulfate proteoglycan biosynthetic process; has output proteochondroitin sulfate) PMID:9597547; IEA; 2 more
- Chst7 (carbohydrate sulfotransferase 7): enables, IDA PMID:10913333; IEA; IBA; ISO; 1 more

Identifier: GO:0008459
Synonyms: chondroitin 6-sulphotransferase activity
Parent terms: is a chondroitin sulfotransferase activity
